# transcription preinitiation complex assembly

Organism: Candida albicans SC5314
Source: Gene Ontology annotations
Aspect: biological process
Evidence codes: IEA electronic annotation

The formation of a large multiprotein-DNA complex that self-assembles on gene promoter through the sequential recruitment of the general initiation factors that compose the preinitiation complex (PIC). The PIC engages the RNA polymerase on its DNA template strand and sparks polymerization of the first few RNA nucleotides.

Genes annotated directly (3):
- BRF1 (transcription factor TFIIIB subunit): acts upstream of or within, IEA
- SUA71 (transcription factor TFIIB): acts upstream of or within, IEA
- SUA72 (Sua72p): acts upstream of or within, IEA

Further genes annotated to more specific terms (13):
- CAALFM_C202500WA (TATA-binding protein-associated factor TAF7)
- TAF145 (Taf145p)
- TAF12
- CAALFM_C503830CA (chromatin modification protein)
- TAF60 (Taf60p)
- CAALFM_C202630WA (uncharacterized protein)
- NCB2 (negative cofactor 2 transcription regulator complex subunit)
- CAALFM_C303930WA (uncharacterized protein)
- TAF12L
- CAALFM_CR01420WA (transcription factor TFIIIB subunit)
- TAF19 (Taf19p)
- CAALFM_C201070WA (DNA-directed RNA polymerase I subunit)
- TOA2 (transcription initiation factor IIA subunit gamma)

Identifier: GO:0070897
Synonyms: DNA-dependent transcriptional preinitiation complex assembly; DNA-templated transcriptional preinitiation complex assembly
Parent terms: is a protein-DNA complex assembly; part of DNA-templated transcription initiation
Child terms with annotated genes: RNA polymerase I preinitiation complex assembly (2); RNA polymerase II preinitiation complex assembly (12); RNA polymerase III preinitiation complex assembly (1)
